Organism: Danio rerio
Source: Gene Ontology annotations
Aspect: biological process
Evidence codes: IDA direct assay; IMP mutant phenotype

Genes annotated directly (1):
- robo4 (roundabout, axon guidance receptor, homolog 4 (Drosophila)): acts upstream of or within, IDA PMID:16481322; IMP PMID:16481322

Further genes annotated to more specific terms (12):
- shoc2 (SHOC2 leucine rich repeat scaffold protein)
- arhgef3 (Rho guanine nucleotide exchange factor 3)
- net1 (neuroepithelial cell transforming 1)
- si:dkey-29b11.3 (si:dkey-29b11.3)
- abraa (actin binding Rho activating protein a)
- arhgef3l (Rho guanine nucleotide exchange factor (GEF) 3, like)
- itsn2b (intersectin 2b)
- f2rl1.2 (F2R like trypsin receptor 1, tandem duplicate 2)
- arhgef49 (Rho guanine nucleotide exchange factor 49)
- pik3cg (phosphatidylinositol-4,5-bisphosphate 3-kinase, catalytic subunit gamma)
- si:rp71-17i16.5 (si:rp71-17i16.5)
- akap13b (A-kinase anchoring protein 13b)

GO term: positive regulation of small GTPase mediated signal transduction
Any process that activates or increases the frequency, rate or extent of small GTPase mediated signal transduction.
Identifier: GO:0051057
Synonyms: positive regulation of small GTPase-mediated signal transduction; up regulation of small GTPase mediated signal transduction; up-regulation of small GTPase mediated signal transduction; upregulation of small GTPase mediated signal transduction
Parent terms: is a regulation of small GTPase mediated signal transduction; is a positive regulation of intracellular signal transduction
Regulates: positively regulates small GTPase-mediated signal transduction
Child terms with annotated genes: positive regulation of Rac protein signal transduction (3); positive regulation of Rho protein signal transduction (9); positive regulation of Ras protein signal transduction (1)
